all-trans-retinol binding
Canis lupus familiaris, Gene Ontology annotations

Binding to all-trans-retinol.

Identifier: GO:1904768
Parent terms: is a retinol binding
Aspect: molecular function
Evidence codes: IBA biological aspect of ancestor

Genes annotated directly (1):
- RBP1 (retinol binding protein 1): enables, IBA
